Set: GOBP_REGULATION_OF_HETEROTYPIC_CELL_CELL_ADHESION
Species: Homo sapiens
Database: MSigDB 2026.2.Hs, GO biological process
Description: regulation of heterotypic cell-cell adhesion
Exact source: GO:0034114

Members (22):
- FGB (fibrinogen beta chain)
- MAP2K5 (mitogen-activated protein kinase kinase 5)
- WNK1 (WNK lysine deficient protein kinase 1)
- TNF (tumor necrosis factor)
- MAPK7 (mitogen-activated protein kinase 7)
- APOA1 (apolipoprotein A1)
- IL1B (interleukin 1 beta)
- AGER (advanced glycosylation end-product specific receptor)
- MYADM (myeloid associated differentiation marker)
- FGA (fibrinogen alpha chain)
- CD44 (CD44 molecule (IN blood group))
- IL10 (interleukin 10)
- IL1RN (interleukin 1 receptor antagonist)
- ADIPOQ (adiponectin, C1Q and collagen domain containing)
- LCK (LCK proto-oncogene, Src family tyrosine kinase)
- BMP7 (bone morphogenetic protein 7)
- SKAP1 (src kinase associated phosphoprotein 1)
- GCNT2 (glucosaminyl (N-acetyl) transferase 2 (I blood group))
- CEACAM6 (CEA cell adhesion molecule 6)
- KLF4 (KLF transcription factor 4)
- MIR221 (microRNA 221)
- FGG (fibrinogen gamma chain)
